microRNA set: RP11-299M14.2
Species: Homo sapiens
Database: miEAA, NPInter mature

microRNAs (4):
- hsa-miR-106a-3p
- hsa-miR-346
- hsa-miR-455-3p
- hsa-miR-489-3p
